Organism: Homo sapiens
Source: Harmonizome dataset HuGE Navigator Gene-Phenotype Associations
Set type: phenotype
Association: gene-phenotype associations by automated GWAS curation
Measurement: genetic association by text-mining

Genes (43):
ANKK1 APOE ATP13A2 ATXN2 ATXN3 ATXN8 BDNF BST1 C9orf72 COMT CYP2D6 DRD2 DRD3 EIF4G1 FBXO7 FMR1 FUS GBA1 GCH1 GIGYF2 GRN GSK3B HFE HTR2A HTR2C
HTRA2 LRRK2 MAPT NR4A2 PACRG PARK7 PINK1 PLA2G6 POLG PRKN RGS2 SLC25A4 SNCA SPR TBP TWNK UCHL1 VPS35

Gene list: Parkinsonian Disorders
